Relations of Homo sapiens CDKN2B-AS1 in curated interaction databases, through Pathway Commons

CDKN2B-AS1 interacts with EZH2 (BioGRID) [PMID 22659877]; HDAC3 (BioGRID) [PMID 32513988]; RIGI (BioGRID) [PMID 32513696]; WDR5 (BioGRID) [PMID 32513988].